Organism: Homo sapiens
Source: Enrichr library ClinVar 2025
Set type: genes associated with a disease
Resource: https://www.ncbi.nlm.nih.gov/clinvar/

Genes (15):
GALNS HGSNAT GNS GNPTAB IDUA IDS NAGLU GUSB CARD14 SGSH APRT GLB1 SLC26A11 ANKRD44 SLC26A1

Gene set: MUCOPOLYSACCHARIDOSIS
